# Leprosy

Organism: Homo sapiens
Source: Harmonizome dataset DISEASES Experimental Gene-Disease Association Evidence Scores 2025
Set type: disease
Association: gene-disease associations by integrating evidence from experimental studies
Measurement: genetic association by data aggregation from genome-wide association and other genetic association studies

A chronic granulomatous infection caused by MYCOBACTERIUM LEPRAE. The granulomatous lesions are manifested in the skin, the mucous membranes, and the peripheral nerves. Two polar or principal types are lepromatous and tuberculoid. (Experimental Factor Ontology, EFO_0001054)

Genes (76):
HLA-DQA1 HLA-DRB1 CYLD NOD2 RIPK2 TNFSF15 TNFSF8 LRRC8C-DT C1orf141 SLC35D1 IL23R LACC1 CCDC122 SNX20 NKD1 HLA-DRB5 ENOX1 RAB32 ADGB IL18RAP IL18R1 IL36R IL33R LITAF PRM1
TNP2 RMI2 PRM2 PRM3 ESRRA FKBP2 BAD TRMT112 RPS6KA4 CATSPERZ PPP1R14B CCDC88B KCNK4 GPR137 PLCB3 PRDX5 HLA-C HLA-B BBS9 BMPER ZNF175 SIGLEC14 SIGLEC6 SPACA6 HAS1
SIGLEC5 TNC CDH18 IL12B OSGIN2 EGR2 ADO CCHCR1 C6orf15 PSORS1C2 POU5F1 PSORS1C1 MUC22 TCF19 MED30 DEFB135 EXT1 CTSB DEFB136 FDFT1 BATF3 NSL1 ATF3 TATDN3 SYN2
PPARG
